# RNA-binding transcription regulator activity

Organism: Escherichia coli K-12
Source: Gene Ontology annotations
Aspect: molecular function
Evidence codes: IDA direct assay

A transcription regulator activity that modulates the transcription of specific gene sets via selective and non-covalent binding to a specific RNA sequence. This function is known to occur in phages and viruses, for example the lambda N and the HIV tat proteins are necessary to allow RNA polymerase to read through terminator sequences.

Genes annotated directly (1):
- rplD (50S ribosomal subunit protein L4): enables, IDA PMID:2157208

Identifier: GO:0001070
Synonyms: RNA binding transcription regulator activity
Parent terms: is a transcription regulator activity
